Compound: PD227660
Species: Homo sapiens
Database: Probes & Drugs

Targets (4):
- CAWG_05553: cellular pActivity 5.87
- KMT2A (lysine methyltransferase 2A): biochemical pActivity 4.95
- MEN1 (menin 1): biochemical pActivity 4.95
- TGR: biochemical pActivity 4.35
